Organism: Drosophila melanogaster
Source: FlyEnrichr library GO Biological Process 2018
Set type: genes annotated to a Gene Ontology biological process

Genes (23):
CG9010, CG7362, CG2964, Hex-t2, CG11249, CG12229, cn, Nadk2, Pfrx, Tpi, CG9961, Gapdh1, Pgi, Pfk, CG7069, PyK, Pgk, Zw, Ald1, Hex-C, Hex-t1, Hex-A, Gapdh2

Gene list: nicotinamide nucleotide metabolic process (GO:0046496)
